# cognition

Organism: Homo sapiens
Source: Gene Ontology annotations
Aspect: biological process
Evidence codes: IBA biological aspect of ancestor; IDA direct assay; IEA electronic annotation; IMP mutant phenotype; ISS sequence or structural similarity; NAS non-traceable author statement; TAS traceable author statement

The operation of the mind by which an organism becomes aware of objects of thought or perception; it includes the mental activities associated with thinking, learning, and memory.

Genes annotated directly (45):
- APP (amyloid beta precursor protein): acts upstream of or within, ISS
- BGLAP (bone gamma-carboxyglutamate protein): involved in, ISS
- C12orf57 (chromosome 12 open reading frame 57): involved in, IMP PMID:23633300
- CBR3 (carbonyl reductase 3): involved in, IMP PMID:23227193
- CHD7 (chromodomain helicase DNA binding protein 7): involved in, IMP PMID:16155193
- CHMP2B (charged multivesicular body protein 2B): involved in, IMP PMID:16041373
- CHRNA4 (cholinergic receptor nicotinic alpha 4 subunit): involved in, IMP PMID:14623738
- CHRNA7 (cholinergic receptor nicotinic alpha 7 subunit): involved in, NAS PMID:10681545; IMP PMID:16754836; IEA
- CHRNB2 (cholinergic receptor nicotinic beta 2 subunit): involved in, IMP PMID:17559419
- CTNS (cystinosin, lysosomal cystine transporter): involved in, IMP PMID:17471495; IEA
- CUX2 (cut like homeobox 2): involved in, IMP PMID:15389760
- CYFIP1 (cytoplasmic FMR1 interacting protein 1): involved in, IMP PMID:17519220
- DGCR2 (DiGeorge syndrome critical region gene 2): involved in, IMP PMID:23227193
- DOP1B (DOP1 leucine zipper like protein B): involved in, IMP PMID:23227193
- GNAS (GNAS complex locus): involved in, IDA PMID:12719376; IMP PMID:12719376
- GPR155 (G protein-coupled receptor 155): involved in, IMP PMID:17519220
- GRM5 (glutamate metabotropic receptor 5): involved in, IMP PMID:23227193; IEA
- GTF2A1L (general transcription factor IIA subunit 1 like): involved in, IMP PMID:23227193
- HLA-DRA (major histocompatibility complex, class II, DR alpha): involved in, IMP PMID:23227193
- HOXA1 (homeobox A1): involved in, IDA PMID:16155570
- INS (insulin): involved in, TAS PMID:19188609
- JAKMIP1 (janus kinase and microtubule interacting protein 1): involved in, IMP PMID:17519220
- LCE1D (late cornified envelope 1D): involved in, IMP PMID:23227193
- LHCGR (luteinizing hormone/choriogonadotropin receptor): involved in, IMP PMID:23227193
- LINS1 (lines homolog 1): involved in, IMP PMID:23773660
- MAGT1 (magnesium transporter 1): involved in, IMP PMID:18455129
- METTL23 (methyltransferase 23, arginine): involved in, IMP PMID:24501276
- MFSD2A (MFSD2 lysolipid transporter A, lysophospholipid): acts upstream of, IMP PMID:26005868
- MGAT3 (beta-1,4-mannosyl-glycoprotein 4-beta-N-acetylglucosaminyltransferase): acts upstream of or within, ISS
- NF1 (neurofibromin 1): involved in, IMP PMID:17299016
- NIPBL (NIPBL cohesin loading factor): involved in, IMP PMID:15146186
- NSUN5 (NOP2/Sun RNA methyltransferase 5): involved in, ISS
- OR52B4 (olfactory receptor family 52 subfamily B member 4): involved in, IMP PMID:23227193
- PTCHD1 (patched domain containing 1): involved in, IMP PMID:20844286; IBA; IEA
- RP9 (RP9 pre-mRNA splicing factor): involved in, IMP PMID:23227193
- SHROOM4 (shroom family member 4): involved in, IDA PMID:16249884
- SLC1A4 (solute carrier family 1 member 4): involved in, IMP PMID:16897601
- SLC8A2 (solute carrier family 8 member A2): acts upstream of or within, ISS
- SOBP (sine oculis binding protein homolog): involved in, IMP PMID:21035105
- ST3GAL4 (ST3 beta-galactoside alpha-2,3-sialyltransferase 4): involved in, IMP PMID:23227193
- STRA6 (signaling receptor and transporter of retinol STRA6): involved in, IMP PMID:17273977
- TH (tyrosine hydroxylase): involved in, IBA
- TMPRSS11E (transmembrane serine protease 11E): involved in, IMP PMID:23227193
- TNF (tumor necrosis factor): involved in, TAS PMID:22277195
- TUSC3 (tumor suppressor candidate 3): involved in, IMP PMID:18455129

Genes annotated directly: involved in, ISS; IEA (5):
C5AR1, FAM107A, GPR158, SETD5, TAAR5

Genes annotated directly: involved in, IEA (6):
- SHANK3 (SH3 and multiple ankyrin repeat domains 3)
- SHANK1 (SH3 and multiple ankyrin repeat domains 1)
- SHANK2 (SH3 and multiple ankyrin repeat domains 2)
- CHRFAM7A (CHRNA7 (exons 5-10) and FAM7A (exons A-E) fusion)
- CHRM1 (cholinergic receptor muscarinic 1)
- ADORA1 (adenosine A1 receptor)

Further genes annotated to more specific terms (165):
MAP1A, TREM2, CLN3, ABL1, FGF13, BRSK1, KAT2A, SCN2A, FOXO6, KCNK2, PPP1R9B, HTR2A, JPH3, ABCA7, ATAD1, NFATC4, DRD2, NTF4, TTBK1, NEUROG1, FYN, GRIA1, PGRMC1, GATM, PRKCA,
NTRK1, GPRASP3, KIT, DLG4, SYNPO, CIC, DEAF1, GRIN1, ARC, DRD1, NLGN3, GRIN2B, YTHDF1, TACR1, SLC6A1, AMFR, MAPK8IP2, LRRN4, OXT, SLC8A3, TIFAB, SERPINF1, EGFR, GHSR, LCN2,
CCL11, RGS14, TTC8, PRKCG, PICALM, BBS4, SYT11, CHRD, LGMN, PTPRZ1, S100B, CEBPB, KCNK4, DCANP1, ADCY8, GPI, PAFAH1B1, TACR2, OPRK1, UCN, EIF4A3, VLDLR, NTRK2, NPAS4, PRNP,
CLSTN2, EIF2AK4, BCHE, NRXN3, PSEN1, PIAS1, NDRG4, TAC1, GALR2, SYNJ1, RAPGEF3, PLK2, FEN1, SHISA7, RAG1, NRXN2, EP300, PLN, ABCC8, NTSR1, DRD3, ATXN1, ACSS2, EN1, PPP3CB,
PJA2, GLP1R, MEF2C, MAPK1, NLGN4X, CRHBP, SYT4, CREB1, TAFA2, GALR3, CARTPT, DKK1, ATXN1L, TUBA1A, RASGRF1, CAMK2N1, PTN, B2M, ADCY3, BLOC1S6, GPR88, TLR2, CLDN5, SRF, NRXN1,
TACR3, SIGMAR1, CPEB3, LDLR, ADNP, GRPR, NRGN, CRH, MUSK, PLCB1, FOXB1, SLC1A1, NLGN4Y, CNTNAP2, KAT2B, CAMK4, MME, KLK8, MECP2, PTEN, NEDD9, NETO1, FOS, SLC2A4, CASP3,
EIF4EBP2, NOG, EPHB2, APOE, GRIN2A, MDK, AGER, SLC6A4, RELN, LILRB2, EGR1, INSR, MAPT, HTT, CALB1

Identifier: GO:0050890
Parent terms: is a nervous system process
Child terms with annotated genes: learning or memory (176); sensory processing (4)
